# negative regulation of lipid catabolic process (GO:0050995)

Organism: Homo sapiens
Source: miEAA, GO Annotations indirect mature

microRNAs (177):
hsa-miR-4781-3p, hsa-miR-623, hsa-miR-204-5p, hsa-miR-4432, hsa-miR-299-3p, hsa-miR-17-5p, hsa-miR-3934-5p, hsa-miR-4684-5p, hsa-miR-3153, hsa-miR-497-5p, hsa-miR-34a-3p, hsa-miR-5583-3p, hsa-miR-4784, hsa-miR-24-3p, hsa-miR-20b-5p, hsa-miR-519b-3p, hsa-miR-346, hsa-miR-96-5p, hsa-miR-18a-3p, hsa-miR-454-3p, hsa-miR-524-5p, hsa-miR-675-3p, hsa-miR-877-3p, hsa-miR-593-3p, hsa-miR-19a-3p,
hsa-miR-4649-5p, hsa-miR-372-3p, hsa-miR-3690, hsa-miR-4698, hsa-miR-4689, hsa-miR-452-5p, hsa-miR-6128, hsa-miR-15a-5p, hsa-miR-1913, hsa-miR-302d-3p, hsa-miR-19b-3p, hsa-miR-939-3p, hsa-miR-143-3p, hsa-miR-33a-5p, hsa-miR-101-3p, hsa-miR-4486, hsa-miR-4735-5p, hsa-miR-4252, hsa-miR-582-5p, hsa-miR-16-5p, hsa-miR-33a-3p, hsa-miR-1305, hsa-miR-4657, hsa-miR-130a-3p, hsa-miR-3119,
hsa-miR-519c-3p, hsa-miR-10a-5p, hsa-miR-451b, hsa-miR-4294, hsa-miR-6833-5p, hsa-miR-409-3p, hsa-miR-132-3p, hsa-miR-520b-3p, hsa-miR-613, hsa-miR-3190-5p, hsa-miR-548c-3p, hsa-miR-6729-5p, hsa-miR-128-3p, hsa-miR-26b-5p, hsa-miR-520a-3p, hsa-miR-4668-5p, hsa-miR-30a-5p, hsa-miR-432-5p, hsa-miR-195-3p, hsa-miR-526b-3p, hsa-miR-887-3p, hsa-miR-154-3p, hsa-miR-487a-3p, hsa-miR-1294, hsa-miR-21-5p,
hsa-miR-93-5p, hsa-miR-297, hsa-miR-652-3p, hsa-miR-4316, hsa-miR-4786-5p, hsa-miR-302c-3p, hsa-miR-607, hsa-miR-6720-5p, hsa-miR-3926, hsa-miR-4295, hsa-miR-4267, hsa-miR-6818-3p, hsa-miR-106b-5p, hsa-miR-6732-3p, hsa-miR-544a, hsa-miR-106a-5p, hsa-miR-4638-3p, hsa-miR-203a-3p, hsa-miR-302b-3p, hsa-miR-5006-3p, hsa-miR-195-5p, hsa-miR-9-5p, hsa-miR-302e, hsa-miR-125b-5p, hsa-miR-206,
hsa-miR-412-3p, hsa-miR-3666, hsa-miR-3613-5p, hsa-miR-766-3p, hsa-miR-125a-3p, hsa-miR-567, hsa-miR-5582-5p, hsa-miR-5702, hsa-miR-520e-3p, hsa-miR-6838-5p, hsa-miR-4421, hsa-miR-3613-3p, hsa-miR-4793-3p, hsa-miR-339-5p, hsa-miR-769-5p, hsa-miR-6733-5p, hsa-miR-3149, hsa-miR-10b-5p, hsa-miR-324-3p, hsa-miR-548e-5p, hsa-miR-6512-3p, hsa-miR-4755-5p, hsa-miR-34a-5p, hsa-miR-519d-3p, hsa-miR-2467-3p,
hsa-miR-30e-5p, hsa-miR-20a-5p, hsa-miR-5699-3p, hsa-miR-302a-3p, hsa-miR-6864-3p, hsa-miR-4696, hsa-miR-3672, hsa-miR-8063, hsa-miR-5683, hsa-miR-1298-5p, hsa-miR-4271, hsa-miR-130b-3p, hsa-miR-335-5p, hsa-miR-16-2-3p, hsa-miR-508-5p, hsa-miR-764, hsa-miR-301a-3p, hsa-miR-520d-5p, hsa-miR-301b-3p, hsa-miR-562, hsa-miR-519a-3p, hsa-miR-373-3p, hsa-miR-4446-5p, hsa-miR-7703, hsa-miR-187-3p,
hsa-miR-6858-5p, hsa-miR-6832-3p, hsa-miR-424-5p, hsa-miR-29b-3p, hsa-miR-6849-3p, hsa-miR-211-5p, hsa-miR-15b-5p, hsa-miR-6895-3p, hsa-miR-137-3p, hsa-miR-8066, hsa-miR-561-3p, hsa-miR-512-3p, hsa-miR-1-5p, hsa-miR-3135b, hsa-miR-520d-3p, hsa-miR-548s, hsa-miR-4491, hsa-miR-1-3p, hsa-miR-26a-5p, hsa-miR-3150b-3p, hsa-miR-661, hsa-miR-1287-5p, hsa-miR-3190-3p, hsa-miR-124-3p, hsa-miR-6739-5p,
hsa-miR-520c-3p, hsa-miR-148b-3p
